Disease: combined pituitary hormone deficiency 3
Species: Drosophila melanogaster
Database: Alliance of Genome Resources disease annotations
Description: A combined pituitary hormone deficiency that has material basis in homozygous mutation in the LHX3 gene on chromosome 9q34.
Identifier: DOID:0061021
Synonyms: COMBINED PITUITARY HORMONE DEFICIENCY TYPE 3; combined pituitary hormone deficiency with rigid cervical spine; CPHD3; NON-ACQUIRED COMBINED PITUITARY HORMONE DEFICIENCY; Non-acquired combined pituitary hormone deficiency-deafness-rigid cervical spine syndrome; NON-ACQUIRED COMBINED PITUITARY HORMONE DEFICIENCY WITH SPINE ABNORMALITIES
Parent terms: is a autosomal recessive disease; is a sensorineural hearing loss; is a combined pituitary hormone deficiency
Evidence codes: IEA electronic annotation

Associated genes (1):
- Lim3 (Lim3): implicated via orthology, IEA based on LHX3 (Hsa)
